ubiquinone metabolic process
Gallus gallus, Gene Ontology annotations

The chemical reactions and pathways involving ubiquinone, a lipid-soluble electron-transporting coenzyme.

Identifier: GO:0006743
Synonyms: coenzyme Q metabolic process; coenzyme Q metabolism; ubiquinone metabolism
Parent terms: is a quinone metabolic process
Child terms with annotated genes: ubiquinone biosynthetic process (12)
Aspect: biological process
Evidence codes: IEA electronic annotation

Genes annotated directly (2):
- AIFM2 (apoptosis inducing factor, mitochondria associated 2): involved in, IEA
- NQO1 (NAD(P)H quinone dehydrogenase 1): involved in, IEA

Further genes annotated to more specific terms (12):
COQ2, COQ3, COQ4, COQ5, COQ6, COQ7, COQ8A, COQ9, NDUFA9, PDSS1, RTN4IP1, UBIAD1
